# AT5G67000 binding targets

Organism: Arabidopsis thaliana
Source: Plant Cistrome DAP-seq (O'Malley et al. 2016)
Assay: DAP-seq on native, methylated leaf genomic DNA
Peaks: 220
Target rule: peak summit from 1,000 bp upstream to 200 bp downstream of the gene start

Genes with a peak near their start (49):
AT3G14075, AT1G12160, AT2G01020, AT3G04600, AT3G41768, XDH2, FBL17, AT2G01021, BPM4, COL5, AT3G41762, AT3G12685, AMT1;3, AT2G11778, AT2G20360, AT2G35920, AT4G09587, AT1G50400, AT4G08867, AT2G01010, AT1G12150, AT5G10340, AT1G50390, AT2G20330, AT5G42120,
TIC55-II, AT5G56120, AT4G34910, AT4G04925, AT2G01023, CYP79C2, AT3G41979, AT3G41761, AT1G55890, AT5G01200, LBD4, AT2G07981, GulLO3, AGO2, AT4G21140, AT1G55880, AT1G72530, AT2G47960, AT1G72790, AT3G59730, NHL3, AGT2, PDIL1-4, AT5G23920

Family: AP2EREBP
Product: Integrase-type DNA-binding superfamily protein
GEO sample: GSM1925053
